Organism: Canis lupus familiaris
Source: Gene Ontology annotations
Aspect: biological process
Evidence codes: IBA biological aspect of ancestor; IEA electronic annotation

Genes annotated directly (3):
- BLM (BLM RecQ like helicase): involved in, IEA
- LIG4 (DNA ligase 4): involved in, IEA
- XRCC4: involved in, IBA; IEA

Further genes annotated to more specific terms (4):
SFRP2, ATM, SFRP1, NIPBL

GO term: response to X-ray
Any process that results in a change in state or activity of a cell or an organism (in terms of movement, secretion, enzyme production, gene expression, etc.) as a result of X-ray radiation. An X-ray is a form of electromagnetic radiation with a wavelength in the range of 10 nanometers to 100 picometers (corresponding to frequencies in the range 30 PHz to 3 EHz).
Identifier: GO:0010165
Synonyms: response to X-ray radiation stimulus
Parent terms: is a response to ionizing radiation
Child terms with annotated genes: cellular response to X-ray (4)
